GO term: mitotic nuclear membrane biogenesis
Species: Aspergillus nidulans FGSC A4
Database: Gene Ontology annotations
Description: A process in which the nuclear inner or outer membrane is synthesized, aggregates, and bonds together during mitotic nuclear division.
Identifier: GO:0101026
Synonyms: nuclear membrane biogenesis involved in mitotic nuclear division
Parent terms: is a membrane organization; is a nuclear membrane biogenesis; is a mitotic cell cycle process; part of mitotic nuclear division
Aspect: biological process
Evidence codes: IEA electronic annotation

Genes annotated directly (2):
- ANIA_04778 (aminoalcoholphosphotransferase): involved in, IEA
- skpA (SCF ubiquitin ligase subunit skpA): involved in, IEA
